Organism: Homo sapiens
Source: MSigDB 2026.2.Hs, GO biological process

Members (16):
SH3GL3, HIP1R, DAB2, BMP2K, SMAP1, CCDC32, NEU3, WASL, USH1G, DGKD, SNAP91, UBQLN2, AAK1, UNC119, TNK2, PIK3CB

Gene set: GOBP_REGULATION_OF_CLATHRIN_DEPENDENT_ENDOCYTOSIS
regulation of clathrin-dependent endocytosis
Exact source: GO:2000369
